microRNA set: microtubule depolymerization
Species: Mus musculus
Database: miEAA, miRPathDB GO Biological process mature

microRNAs (4):
- mmu-miR-1306-5p
- mmu-miR-466b-5p
- mmu-miR-466c-5p
- mmu-miR-466o-5p
